microRNA set: GCNT2
Species: Homo sapiens
Database: miEAA, NPInter mature

microRNAs (85):
- hsa-miR-106a-3p
- hsa-miR-106b-3p
- hsa-miR-1266-5p
- hsa-miR-127-3p
- hsa-miR-128-3p
- hsa-miR-129-5p
- hsa-miR-130a-3p
- hsa-miR-130b-3p
- hsa-miR-133b
- hsa-miR-136-3p
- hsa-miR-1468-5p
- hsa-miR-16-1-3p
- hsa-miR-181b-3p
- hsa-miR-195-3p
- hsa-miR-196b-3p
- hsa-miR-199a-3p
- hsa-miR-199b-3p
- hsa-miR-19b-1-5p
- hsa-miR-200b-5p
- hsa-miR-200c-3p
- hsa-miR-20b-3p
- hsa-miR-21-3p
- hsa-miR-216a-3p
- hsa-miR-223-3p
- hsa-miR-27a-3p
- hsa-miR-27b-3p
- hsa-miR-299-3p
- hsa-miR-302a-3p
- hsa-miR-302b-3p
- hsa-miR-302d-3p
- hsa-miR-302e
- hsa-miR-3120-3p
- hsa-miR-3133
- hsa-miR-3145-3p
- hsa-miR-3180-3p
- hsa-miR-3183
- hsa-miR-320b
- hsa-miR-320c
- hsa-miR-320d
- hsa-miR-342-3p
- hsa-miR-34a-3p
- hsa-miR-34c-5p
- hsa-miR-3681-3p
- hsa-miR-371a-3p
- hsa-miR-372-3p
- hsa-miR-373-3p
- hsa-miR-376c-3p
- hsa-miR-380-3p
- hsa-miR-409-5p
- hsa-miR-410-3p
- hsa-miR-425-5p
- hsa-miR-429
- hsa-miR-4311
- hsa-miR-4326
- hsa-miR-4429
- hsa-miR-449a
- hsa-miR-449b-3p
- hsa-miR-452-3p
- hsa-miR-4676-3p
- hsa-miR-4735-5p
- hsa-miR-489-3p
- hsa-miR-493-3p
- hsa-miR-494-3p
- hsa-miR-499a-3p
- hsa-miR-519d-3p
- hsa-miR-520a-5p
- hsa-miR-520b-3p
- hsa-miR-520c-3p
- hsa-miR-520d-5p
- hsa-miR-520e-3p
- hsa-miR-526b-3p
- hsa-miR-543
- hsa-miR-548s
- hsa-miR-553
- hsa-miR-577
- hsa-miR-578
- hsa-miR-587
- hsa-miR-590-3p
- hsa-miR-7-2-3p
- hsa-miR-758-3p
- hsa-miR-764
- hsa-miR-770-5p
- hsa-miR-877-3p
- hsa-miR-892c-3p
- hsa-miR-93-3p
